Organism: Mus musculus
Source: miEAA, miRBase Seed family mature

microRNAs (1):
- mmu-miR-218-2-3p

microRNA set: AUGGUUC
